# ZNF653 (zinc finger protein 653)

Organism: Homo sapiens
Source: ChEA3 tissue library, retina
Content: genes co-expressed with the factor in samples of this tissue

Co-expressed genes (300):
RABAC1, LENG1, MIF, SELENOO, TMEM160, ARL2, DEDD2, TMEM11, SCAND1, ROMO1, CCDC124, IGFLR1, RANBP3, STUB1, HSPBP1, ZNF574, RBM42, TSR3, CCDC107, NR1H2, AIP, TRIR, UBE2M, AURKAIP1, GET3,
MRPL34, MRPL41, C19orf53, TBC1D22A, ZBTB45, GADD45GIP1, IDH3G, RAB40C, WDR83, BCKDHA, PARD6A, SLC25A6, DDX41, MIEN1, COPS7A, PIN1, MZT2B, ZNF358, MRPL43, LAGE3, UQCR11, RPS15, TFPT, FKBP8, ZNF524,
CLTA, BTBD2, TIMM13, SDHAF1, MRPL28, FARSA, SART1, DCXR, YJU2, EMC6, METTL26, NOP53, ARL6IP4, NDUFB10, RALY, NDUFA11, NUDC, MLST8, UBALD1, NUBP1, LHPP, PIAS4, RPS19BP1, PMM1, USF2,
ZNF787, ATP5F1D, CDC37, NDUFAF3, NR2F6, NAT14, C19orf47, NDUFS8, GEMIN7, CREB3, POLR2I, PACSIN2, IMP3, CNP, RTL8C, NDUFB7, MED16, SGTA, DDT, RFXANK, DOHH, B3GAT3, CHMP2A, DNAJB1, UBTD1,
THAP7, CISD3, RANGRF, LAMTOR1, CHMP6, ATP6V0C, VPS25, BORCS6, ESS2, KEAP1, AP2S1, OXLD1, CMC4, ZNF580, NME3, ATG9A, C19orf25, PDAP1, MICOS13, OVCA2, TECR, PCYT2, C1orf122, COMTD1, RAB11B,
ABHD16B, NOSIP, SNAPC2, PGAM1, PPP1R7, MOB2, EVI5L, HAGHL, ZNF771, RAD23A, DEXI, HGS, ANTKMT, MEA1, BAD, CUEDC2, WDR18, ELOB, CDK2AP2, TCEA2, SPHK2, EMC9, TLE5, MTCH1, MPV17L2,
MLLT1, DCAF15, TBCB, ARID5A, CCR10, EGLN2, FLYWCH2, YIF1B, EDF1, WBP2, R3HDM4, SMIM29, COX4I1, AP2A1, BCAP31, ALDOA, NOL12, ARFIP2, ANAPC11, SCYL1, PSMB6, NCKIPSD, TRMT112, NAA38, ABHD12,
TGFBR3L, RNF113A, FAU, ETV2, MAP2K2, DPCD, POLR2E, BCKDK, SNX12, CHERP, SLX9, POLRMT, SPAG7, RABEP2, DDA1, SLC25A11, RNF40, INAFM1, PPP5C, ZNF579, DEAF1, RAB1B, PRDX2, TMEM203, MESP1,
IRF2BP1, PFKL, CDPF1, SIRT6, RPL36, SUMO3, RNH1, RNF187, ARMC6, GTF2F1, ABHD8, JUND, NOL3, NDUFS7, IFI27L2, FBRS, PFKP, JOSD2, CDIPT, COPRS, CDC34, MIR1199, SNU13, PEPD, RNF126,
PRDX5, CLTB, FDX2, PPDPF, MTFP1, POLR2L, EML3, PSMC4, MAP1S, UQCRQ, CC2D1A, DPM3, FAAP100, RIC8A, PPP2R1A, ZNF205, ACTR1B, ATG13, ZFYVE19, DDRGK1, PSME1, PKM, OCEL1, MRPL53, PPP1R16A,
LRRC8A, MRPS7, PTGES2, DPP3, ADRM1, ARMC5, UCK1, FBXW5, LSM4, AC145212.1, NELFB, UBL4A, CFAP184, ALKBH7, LYPLA2, CTB-50L17.10, RPUSD1, BCL7B, SUPT5H, PEMT, VEGFB, CA5BP1, FURIN, TIMM17B, ZNF628,
MYPOP, STRA13, PSMB3, PMVK, UBALD2, B9D2, PACS1, RARA, DYRK1B, SLC35H1, TMEM143, COPS6, TBC1D17, MRPL54, BLVRA, FLYWCH1, PEF1, PEX16, CIAO2B, STX5, RTL8A, NFKBIL1, TMEM219, HMOX2, TRAPPC1
